Organism: Caenorhabditis elegans
Source: Gene Ontology annotations
Aspect: molecular function
Evidence codes: IEA electronic annotation

Genes annotated directly (1):
- Y71H2AM.20: enables, IEA

Further genes annotated to more specific terms (6):
- hsp-90 (Heat shock protein 90)
- ppfr-1
- pptr-1
- pptr-2
- smk-1
- ZK688.9 (TIP41-like protein)

GO term: phosphatase activator activity
Binds to and increases the activity of a phosphatase.
Identifier: GO:0019211
Parent terms: is a enzyme activator activity; is a phosphatase regulator activity
Child terms with annotated genes: protein phosphatase activator activity (7)
